Organism: Homo sapiens
Source: Enrichr library ARCHS4 TFs Coexp
Set type: genes whose expression correlates most with the named gene across public RNA-seq samples
Resource: http://amp.pharm.mssm.edu/archs4

Genes (299):
ABI2, AC004019.10, AC005176.2, AC008565.1, AC011043.1, ADAMTSL3, AEBP2, AGAP1, AGO3, AKAP9, ANKDD1A, ANKRD12, ANKRD17, ANKRD42, ANO8, AP005901.1, ARHGAP21, ARHGEF7, ARID1A, ARID1B, ARID4A, ARID4B, ARK2C, ARL3, ASTN2,
ASXL3, ATRX, AUTS2, BAZ2B, BEX1, BEX3, BICD1, BOC, BORCS8, BPHL, BPTF, C17orf75, C3orf70, CACHD1, CACNA2D1, CACUL1, CADPS, CBFA2T2, CCDC184, CCDC66, CCDC73, CCDC88A, CCDC90B, CDH2, CDKL5,
CDKN1C, CDON, CEP170, CEP290, CFAP44, CHD7, CHD9, CHRNA7, CHRNB4, CILK1, CNOT4, COMMD1, CSRNP3, CTD-2012J19.2, CTNND2, CXXC4, DACH1, DCLK1, DCLK2, DHX36, DPP10, DPYSL2, DPYSL3, DRAXIN, DRC5,
DYNC1I2, DYNLT2B, DZIP1, DZIP3, EFS, ELAVL3, ENAH, FAM221B, FAM228B, FARP1, FBXW12, FBXW7, FEZF2, FIS1, FRMD4A, FRMPD3, FSD1L, FSIP2, FUT9, FZD3, GDF1, GNG4, GOLGB1, GPATCH2L, GPC2,
GPR148, GPR173, GRIN2D, GSTA4, GTF2IP14, HES6, HNRNPA1P7, HOOK3, HUNK, IFT22, IGF1R, IL17RD, ILDR2, INCA1, INSM1, INTU, IRX1, ITGB8, JAKMIP2, JAM2, KAT6B, KIAA1549, KIF1B, KIF21A, KIF3A,
KIR3DX1, L3MBTL1, LINC02898, LINC03042, LRRC49, LRRC55, LRRN1, LRRTM1, LUC7L3, MAB21L3, MAGED4B, MAGI1, MAP1B, MAP2, MAP3K13, MAP6, MARCKS, MARCKSL1, MATCAP1, MGST3, MID1, MIPOL1, MIR9-1HG, MORF4L1, MRPS17,
MSI2, MYEF2, MYH10, MYT1, MYT1L, NAV1, NCAM1, NDN, NDST3, NEDD4L, NFASC, NFIA, NHSL1, NKX6-2, NPAS3, NPIPA3, NR2E3, NREP, NSD3, NTRK3, NUDT3, NUDT6, NUGGC, ODF2L, OPHN1,
OXGR1, PBX1, PCDHA10, PCDHB19P, PCDHGA6, PCNX4, PDCD6IPP2, PEAK1, PEX2, PFN2, PGM5P2, PHF14, PHF21B, PHIP, PLEKHA5, PNISR, POGZ, POU3F2, POU3F3, PPFIA2, PPP1R9A, PPP2R2B, PTCHD1, PTPRD, PTPRG,
RAD51AP2, RANBP17, REV3L, RFX3, RGMB, RIMBP2, RIMKLB, RNF182, RNFT2, RO60, RP11-1023L17.1, RP11-159H10.1, RP11-213G2.5, RP11-384B12.3, RP11-451F14.1, RP11-578O24.2, RP11-791G16.2, RP11-82H13.2, RPAIN, RPAP2, RPL38P3, RSF1, RUNX1T1, S100PBP, SCG3,
SCN11A, SEMA6A, SEPTIN3, SETBP1, SFT2D2, SGCB, SH3RF1, SIX5, SNCAIP, SNTG1, SORBS2, SOX11, SOX3, SOX4, SPATA22, SPO11, SRGAP1, SRGAP3, STK31, STK32A, STOX2, SYCP1, TARS2, TAS2R1, TBC1D24,
TBL1XR1, TCAF1, TCF4, TFB1M, TMEM134, TMEM178B, TMEM240, TNKS, TNRC6A, TNRC6B, TSC1, TSPAN11, TSSC2, TTC3, TUBA1A, TUBAP2, UBAP1L, ULK4, USF3, USP49, VANGL2, VEZF1, VEZT, XRRA1, YTHDF2P1,
ZBTB20, ZBTB8B, ZC2HC1A, ZC3H13, ZDHHC17, ZFHX2, ZFTA, ZMYM5, ZNF114, ZNF117, ZNF236, ZNF292, ZNF431, ZNF462, ZNF471, ZNF532, ZNF541, ZNF570, ZNF608, ZNF619, ZNF621, ZNF716, ZNF843, ZNHIT3

Gene set: ZNF827 human tf ARCHS4 coexpression
